# SOX10 (SRY-box transcription factor 10)

Organism: Homo sapiens
Source: ChEA3 tissue library, brain
Content: genes co-expressed with the factor in samples of this tissue

Co-expressed genes (300):
CDK18, CARNS1, PLEKHB1, MYRF, HAPLN2, MOG, CNP, ABCA2, PAQR6, FA2H, NDRG1, SEPTIN4, LMTK1, PRR18, GPRC5B, APOD, CRYAB, SUN2, PADI2, LGI3, MAG, PLXNB3, GPIHBP1, PTGDS, APLP1,
BIN1, DBNDD2, TMEM235, TP53INP2, TMEM151A, CSRP1, TTYH2, GJC2, IGSF8, CMTM5, SIRT2, CNDP1, TUBB4A, NDRG2, LHPP, TSC22D4, EFHD1, SEMA3B, QDPR, TF, ARHGAP23, TPPP, DAAM2, SHISA4, ADORA1,
BOK, FAM107A, HSPA2, WBP2, S100A1, CTSF, MAL, DNAJB2, MAP6D1, COBL, ITPK1, ROGDI, MBP, TMEM63A, FGF1, HR, CERCAM, ZCCHC24, HDAC11, TMCC2, TNS2, GPR37, KCNJ10, RNASE1, CLDND1,
FAIM2, ABTB1, S100B, APBB1, CLDN11, RGCC, RAPGEF3, HHATL, SEPTIN8, AGT, ITPKB, SIRPA, BCAS1, PDIA2, SRCIN1, PLEKHH1, ARHGEF37, FOXO4, GSN, HID1, SLC22A17, CDC42EP1, COL9A2, OPALIN, GNG7,
NIPAL3, PHLDB1, ARRDC2, ALDOC, NCDN, TOM1L2, SELENOP, CBX7, MAPK8IP1, MINK1, ADAP1, AIFM3, HIP1R, RTKN, YPEL3, CAPN3, MT-ND2, ITM2C, HCN2, NFIX, MGLL, KCNJ9, ZBTB47, THRA, FKBP8,
RHOB, MAPK8IP3, MT-ND3, KIFC2, NR1D1, SLC5A11, PPP1R16B, DMTN, KCNAB2, TNK2, PHYHIP, ASPHD1, ATP6V0E2, DPP7, TMEM59L, MT-ND4L, SCN1B, LYNX1, PACSIN1, DYSF, GNAO1, SLC6A1, CLIP3, INF2, FEZ1,
IQSEC3, SYN1, SELENOW, ERMN, ACO2, KLC2, SYNGR1, CAMTA2, CHADL, MOBP, KLK6, TNFSF12, RGS11, TMEM278, SH3GLB2, OMG, SPRYD3, GLDN, PRRT1, IPO13, HSPB8, SLC17A7, SNCB, TMEM144, NAPA,
ABHD8, RP5-1187M17.10, SNPH, SPOCK1, PTK2B, MAP4, FBXL16, PPP2R5B, CNTN2, APLNR, KNDC1, DGKZ, GDI1, VSIR, MAN2A2, CAMK2B, CYP2J2, TLE5, SEC14L5, MAP1LC3A, MYH14, ADAM11, MTSS2, SLC8A2, GRIN2C,
FXYD1, TEF, SCAMP5, STX1B, RPH3A, AJM1, CEND1, GABBR1, PRKCZ, ZER1, MT-ND1, RNF220, B3GAT1, PRKAR1B, CPLX2, SLC25A23, UNC5A, PPP1R1B, LPAR1, GRK2, ATP6V1G2, SLC12A5, KIF1C, ATP1B2, AGAP3,
JPH3, SLC6A17, GJB1, NPTX1, SEPTIN5, ZBTB4, GAS7, BRSK1, ASPNAT, RASD2, PIP5K1C, CNTNAP1, RUNDC3A, JPH4, MYO15B, GPR37L1, FAM163B, NACAD, NEURL1, RAP1GAP, FAM131B, CLSTN1, TPCN1, IQSEC1, PINK1,
GRINA, CHRM1, RHBDL1, NHERF2, PPP2R2C, PPP1R14A, TOLLIP, GIT1, MAPK8IP2, ST6GALNAC6, FBXO41, SEMA3G, GABRD, FBXO2, RAB3A, RASGRF1, PRKCG, MAP3K10, IQSEC2, RUSC2, STXBP1, ATP1A1, PDK4, ARHGEF4, PRRT2,
ENO2, EEF1A2, LGI4, MCF2L, DNM1, EVI5L, CA11, MTURN, NDRG4, PLP1, SPNS2, VAMP2, OGDHL, CPLX1, CYP27A1, PLCH2, KIF5A, KIF1A, ANKH, OLIG1, ARHGEF2, PLEKHM2, PNPLA6, GALNT15, FAAH
